GO term: eukaryotic translation initiation factor 2 complex assembly
Species: Rattus norvegicus
Database: Gene Ontology annotations
Description: The aggregation, arrangement and bonding together of a set of components to form an eukaryotic translation initiation factor 2 complex.
Identifier: GO:1905143
Synonyms: eIF-2 assembly; eIF-2 formation; eIF2 assembly; eIF2 formation; eukaryotic translation initiation factor 2 complex formation
Parent terms: is a protein-containing complex assembly
Aspect: biological process
Evidence codes: IBA biological aspect of ancestor; ISO sequence orthology; ISS sequence or structural similarity

Genes annotated directly (1):
- Cdc123 (cell division cycle 123): involved in, ISS; IBA; ISO
